Chronic central serous chorioretinopathy
Homo sapiens, DisGeNET, all sources

UMLS: C0730314
Class: Disease or Syndrome

Score below 0.1, mostly text-mined (13):
- NR3C2 (nuclear receptor subfamily 3 group C member 2)
- PLXNA2 (plexin A2)
- CFH (complement factor H)
- TNFRSF10A (TNF receptor superfamily member 10a)
- C4B (complement C4B (Chido/Rodgers blood group))
- NR3C1 (nuclear receptor subfamily 3 group C member 1)
- LAMB3 (laminin subunit beta 3)
- VEGFA (vascular endothelial growth factor A)
- TNFSF14 (TNF superfamily member 14)
- RSAD1 (radical S-adenosyl methionine domain containing 1)
- ADAMTS9 (ADAM metallopeptidase with thrombospondin type 1 motif 9)
- KCNT2 (potassium sodium-activated channel subfamily T member 2)
- ARMS2 (age-related maculopathy susceptibility 2)
